Organism: Danio rerio
Source: Gene Ontology annotations
Aspect: biological process
Evidence codes: IEA electronic annotation

Genes annotated directly: involved in, IEA (4):
slc17a8, slc17a6b, slc17a6a, slc17a7b

Further genes annotated to more specific terms (256):
clrn3, opn1mw2, or30bt3, guca1ab.2, or64g1, or42d1, or80a7, opn7d, opn7a, ppef2b, or61c1, gnas, or64f1, tmc2a, or61c3, tmprss3a, gucy2f, or64b3, adgrv1, crygm2e, nphp3, or42a8, or30bt1, crygm2d21, myo6b,
or90b2, sema5ba, or42c1, tas2r3, or64c1, or41a3, or71as2, or92a4, or70a14, or30bx1, vit, scn4aa, or70a3, tmc2b, or62b4, or64g2, or70a7, opn7b, rhol, or62c5, ush2a, or64e1, impg1b, si:dkey-57a22.15, clrn2,
chrna10b, or70a11, panx1b, or62a2, pdzd7b, opn4xb, dcdc2b, otogl, slc44a1a, or64a1, or70b1, coch, crybb1l1, or21.49, chrna10a, or60a1, crygs1, cnga1a, per1b, tas2r202, npbwr2a, eys, or55d1, prph2la, or80a9,
ppef2a, or42a5, get1, pkhd1l1.1, gpatch11, atp5if1a, or62c4, or42a9, or109-6, impg1a, tas2r201.1, or61c2, tmem120aa, or80a11, or30bw1, bhlhe22, cryaa, adcy1b, opn1sw2, or42b1, cabp2b, or62b3, or71aq2, or71as1, otofa,
rom1a, or70a16, cdc14ab, otos, arrb2a, ush1ga, opn1lw2, cabp1a, gpr179, or30by2, rom1b, irx5a, or42e2, si:ch73-167i17.6, or70a4, ripor2, or61a1, or80a8, or80a13, or70a5, cabp4, slc26a2, si:dkey-92k1.9, or42e3, or90d2,
olfcb1, impg2a, tmem132e, or71at1, or70a8, or62b5, grk7a, crx, or63b2, pcdh15a, or62c6, or42a7, opn1mw1, tmtopsb, oprm1, grxcr1b, or42a4, or62b2, pde6ha, sox2, ric8b, cabp2a, or55a3, crygn2, or62b1,
vmn2r1, grik2, pkhd1l1.2, ankrd24, or71ar1, rho, or70a13, or30by1, tmc1, rrh, slc45a4b, lamc1, myo7ab, or80a2, or64b4, lhfpl4b, opn4xa, or90j1, cdh16, or42b2, or61b1, tas2r203, opn1mw4, or62c1, usp53b,
scn8ab, or42d2, crygm2d1, or42a1, or30bt5, ppef1, or90a1, or64b1, cldn7b, or91a3, or40a1, or92a7, impg2b, lhfpl3, pcdh19, ora3.1, arl6, or55a1, or80a1, cep131, or41a1, cdc14b, or95a1, scn4ab, pcare1,
or30bu1, or62a1, cabp5a, opn1lw1, atp2b1a, pnoca, or42a2, myo7aa, or70a15, zgc:194312, or55a2, gnat2, or6at1, or55a4, arr3a, or71aq1, penka, or80a10, lhfpl5a, or92a2, cnga4, cdc14aa, or80a5, lhfpl5b, opn1mw3,
prdm12b, valopb, opn4.1, or41a2, or91a1, or62c2, or62a3, opn4a, or63b1, or80a3, or55c1, or80a4, or63h1, crygm2d9, or80a6, scn12aa, or42d3, otos2, or42a6, or90d3, myo3a, otog, taar13c, spns2, pcdh15b,
grxcr1a, grm6b, or64d1, tomt, crygn1, lrp5

GO term: sensory perception
The series of events required for an organism to receive a sensory stimulus, convert it to a molecular signal, and recognize and characterize the signal. This is a neurological process.
Identifier: GO:0007600
Parent terms: is a nervous system process
Child terms with annotated genes: sensory perception of chemical stimulus (123); proprioception (1); sensory perception of pain (12); detection of stimulus involved in sensory perception (145); sensory perception of temperature stimulus (1); sensory perception of light stimulus (72); sensory perception of mechanical stimulus (51); equilibrioception (4)
